# regulation of myelination

Organism: Canis lupus familiaris
Source: Gene Ontology annotations
Aspect: biological process
Evidence codes: IEA electronic annotation

Any process that modulates the frequency, rate or extent of the formation of a myelin sheath around nerve axons.

Genes annotated directly: involved in, IEA (6):
ZPR1, KIF14, NKX6-2, TNFRSF1B, TENM4, LGI4

Further genes annotated to more specific terms (6):
CST7, RNF10, TMEM98, A0A8I3RXZ7, CDK18, TNFRSF21

Identifier: GO:0031641
Parent terms: is a regulation of cellular process; is a regulation of nervous system development
Regulates: regulates myelination
Child terms with annotated genes: negative regulation of myelination (3); positive regulation of myelination (4)
